# CTD-2328D6.1

Organism: Homo sapiens
Source: miEAA, NPInter mature

microRNAs (25):
hsa-miR-760 hsa-miR-526b-3p hsa-miR-423-5p hsa-miR-196b-3p hsa-miR-373-3p hsa-miR-93-3p hsa-miR-199a-5p hsa-miR-106a-3p hsa-miR-519d-3p hsa-miR-30e-3p hsa-miR-199b-5p hsa-miR-365a-3p hsa-miR-520f-3p hsa-miR-152-3p hsa-miR-3184-3p hsa-miR-20b-3p hsa-miR-302b-3p hsa-miR-532-3p hsa-miR-106b-3p hsa-miR-346 hsa-miR-302d-3p hsa-miR-744-3p hsa-miR-30d-3p hsa-miR-30b-3p hsa-miR-365b-3p
